ETV7 (ETS variant transcription factor 7)
Homo sapiens, ChEA3 tissue library, muscle

Content: genes co-expressed with the factor in samples of this tissue

Co-expressed genes (300):
HLA-DOB, AC008074.1, ARPC4-TTLL3, TRIM34, RP11-497J7.2, RP3-369A17.6, BDP1P, AC073109.2, PRRG2, TREX1, NT5C3AP1, RP11-15K19.2, SLC15A3, TRIM21, TDRD7, RP11-793H13.10, PARP12, PSME1, PIWIL4, ELL3, AC002985.3, PEX11G, HCST, RMC1, YBX3,
CHURC1-FNTB, RNF25, UBE2L6, CAPN14, AURKC, CCDC47, GAL3ST1, GBP1, STX18, RTP4, CYP2T1P, TNFRSF6B, GBP3, TRIM5, ZHX1-C8orf76, CYCSP42, SAMD9L, HERPUD2, IFI35, IFIT3, PLAAT2, RIGI, CTNNAL1, DHX58, IFIH1,
SAMD9, IFIT2, ISG15, EPSTI1, CXCL11, HERC6, AC068533.7, DTX2P1, OAS2, IFIT1, IFI27, CAST, PARP14, PARP9, OAS1, CD68, LENG1, DDX60, RP11-383F6.1, ZNFX1, SLC6A13, ZFP91-CNTF, MX1, IRF7, HERC5,
CEP19, TAP1, IFI16, IFI44L, ZNF143, OASL, RP11-468E2.4, TLR3, PMF1-BGLAP, TEX264, FCN3, LRRC23, BATF2, BRME1, IFI6, ZNF852, TMCO6, PLSCR1, IFI44, ANO7L1, MTMR14, UBA7, RP11-762I7.5, NRBP1, IL4I1,
OAS3, HTATIP2, TYROBP, TAP2, IFIT5, FIP1L1, MREGP1, ZCWPW1, HYAL3, IFNB1, LHPP, NHEJ1, ARL14EPL, ZNF653, WDR25, DDX24, SHFL, RASAL3, PHOSPHO2, ZNF823, BTN3A3, SP110, ZNF229, AUP1, B2M,
DTX3L, GET3, NT5E, USP18, GPX4, ACTR5, HNRNPDLP1, TMEM171, AIM2, SH3GL1P3, ZFP2, RALBP1, TTC13, ZKSCAN8P1, LGALS3BP, TMEM59, HIGD1AP2, IFITM1, NFKBID, LIX1L, RSAD2, TRIM22, B4GALNT2P1, NBPF21P, MBD2,
IRAK2, PEDS1, THEMIS2, SYN3, DCP1B, CTSL, PES1, RAB27B, HROB, SLC6A15, ZNF700, CXCL10, DALRD3, RP11-131J4.12, TMEM54, XXBAC-BPG299F13.15, TTLL1, BST2, STAT1, RP11-1437A8.2, MTND4LP26, IGHVIII-5-2, TMEM39B, ZBTB24, NFKBIE,
RP11-56L13.6, ANKRD27, UPF2, RPL37P21, SECTM1, PI4K2B, IGKV2-10, AP000705.6, RP11-296L20.1, SLC39A8, DDX60L, LY6E, TRADD, RP11-521F1.1, HPS3, TRAV15, RP11-587P21.1, MTND4LP20, CBX1P3, RP11-269M20.2, AP000244.11, RP11-154D9.1, CCDC61, RP11-471M2.4, RP11-76H14.5,
NOC4L, FBXL14, EVC2, PSMB9, COL11A2P1, LLNLF-191E4.2, RAB2A, IRF9, CCDC15, KRI1, DEFB113, SCARB2, PPIAP17, TRAV32, RP1-197O17.3, KIF17, NUB1, LRRC34P2, PSMB8, RP11-14J7.1, SUPT3H, IGKV3D-34, RHOA, ACP5, SELENOS,
DPP4, VAMP8, PHF11, LL22NC03-24A12.8, INTS9, RPL22P5, XXBAC-BPG248L24.10, IFI30, RP11-110F24.1, CTNNBL1, SOD2, CMTR1, ZC3HAV1, PARN, MTCO3P46, RP1-300I2.3, RP11-5C23.4, IL7R, IGKV1OR2-11, IGKV1OR2-9, INO80B, STK32C, RPS29P28, MTCYBP1, PSME3,
HLA-A, APOL1, DEFB104A, RP11-762J3.1, AATF, RP5-1012F16.2, AC083939.1, MTND4LP21, IGHVII-62-1, RP11-417P24.1, UBDP1, IGKV2-19, IGHVII-26-2, GU182360.3, IGHVII-53-1, RP4-655C5.7, RP11-373F14.1, IGHVII-49-1, RP11-548K12.13, CT47A10, CT47A2, CT47A3, CT47A4, CT47A5, CT47A8,
CT47A9, AB019438.66, AC005042.1, AC006499.9, AC008622.1, AC008641.1, AC010154.2, AC011380.1, AC012363.1, AC016734.1, AC018902.1, AC022210.1, AC026449.1, AC055866.1, AC063956.1, AC063956.2, AC069499.1, AC073130.2, AC087651.1, AC098784.1, AC104581.1, AC105009.1, AC126407.1, AL049872.1, AL135842.1
